Relations of Homo sapiens CHRM2 in curated interaction databases, through Pathway Commons

CHRM2 interacts with ANXA2 (IntAct/BioGRID) [PMID 30021884]; ELAVL1 (BioGRID) [PMID 19322201]; GJC2 (IntAct/BioGRID) [PMID 28298427]; GNA11 (HPRD) [PMID 7797501]; GNA14 (HPRD) [PMID 7797501]; GNA15 (HPRD) [PMID 7797501]; GNG2 (HPRD) [PMID 9063897]; GPRASP1 (BIND/IntAct/BioGRID) [PMID 15086532]; GPRASP2 (BIND/IntAct/HPRD) [PMID 15086532]; GRK5 (HPRD) [PMID 8288567]; HERPUD1 (IntAct/BioGRID) [PMID 28298427]; MDH1 (IntAct/BioGRID) [PMID 28298427]; MTX2 (BioGRID) [PMID 32877691]; RGS7 (BioGRID) [PMID 19182865]; SAG (HPRD) [PMID 10952973]; SET (BioGRID) [PMID 17065150]; SH3GL1 (IntAct/DIP) [PMID 25517094]; SH3GL2 (IntAct/DIP) [PMID 25517094]; SHISA4 (IntAct/BioGRID) [PMID 28298427]; SLC52A2 (IntAct/BioGRID) [PMID 28298427]; TMEM8B (IntAct/BioGRID) [PMID 28298427]; TSPAN33 (IntAct/BioGRID) [PMID 28298427]; TSPAN7 (IntAct/BioGRID) [PMID 28298427].